Organism: Homo sapiens
Source: Probes & Drugs

Targets (10):
- TTBK1 (tau tubulin kinase 1): biochemical pActivity 5.98; cellular pActivity 6.62
- KIF5B (kinesin family member 5B): cellular pActivity 6.42
- NOD1 (nucleotide binding oligomerization domain containing 1): cellular pActivity 6.8
- RET (ret proto-oncogene): biochemical pActivity 8.35
- CDK2 (cyclin dependent kinase 2): inhibitor; biochemical pActivity 6.0
- KDR (kinase insert domain receptor): inhibitor; biochemical pActivity 7.3; cellular pActivity 6.62
- PIK3R1 (phosphoinositide-3-kinase regulatory subunit 1): biochemical pActivity 8.7
- EPHB2 (EPH receptor B2): biochemical pActivity 5.77
- FLT1 (fms related receptor tyrosine kinase 1): biochemical pActivity 6.7
- FGFR1 (fibroblast growth factor receptor 1): biochemical pActivity 4.96

Compound: WHI-P180
